Organism: Homo sapiens
Source: Harmonizome dataset CTD Gene-Chemical Interactions
Set type: chemical
Association: gene-chemical associations by manual literature curation
Measurement: association by literature curation

Genes (20):
BCL2, TP53, CXCL8, CASP3, CYCS, PARP1, NOS3, TNFRSF1A, TNF, BAX, RELA, CASP2, ANXA3, RACK1, PMAIP1, NFKB1, CASP8, CASP9, NOS1, MDM2

Gene set: goniothalamin
Link: http://ctdbase.org/detail.go?type=chem&acc=C103280
